response to iron ion (GO:0010039)
Arabidopsis thaliana, miEAA, GO Annotations indirect mature

microRNAs (3):
ath-miR398a-3p ath-miR398b-3p ath-miR398c-3p
